# increased skeletal muscle weight

Organism: Rattus norvegicus
Source: Rat Genome Database, Mammalian Phenotype annotations

greater than average skeletal muscle weight

Genes whose perturbation gives this phenotype (1):
- Pparg (peroxisome proliferator-activated receptor gamma): PMID:27381370

Identifier: MP:0010238
Parent terms: is a increased muscle weight; is a increased skeletal muscle size; is a abnormal skeletal muscle weight
